Transcription factor: SS18 (SS18 subunit of BAF chromatin remodeling complex) (part 3 of 4)
Species: Homo sapiens
Database: TFLink, small- and large-scale evidence

Targets, continued:
MRPL35, MRPL36, MRPL37, MRPL38, MRPL39, MRPL4, MRPL40, MRPL41, MRPL43, MRPL44, MRPL45, MRPL46, MRPL48, MRPL49, MRPL51, MRPL52, MRPL53, MRPL54, MRPL55, MRPL57, MRPL58, MRPL9, MRPS10, MRPS11, MRPS12,
MRPS14, MRPS15, MRPS16, MRPS17, MRPS18A, MRPS18B, MRPS18C, MRPS2, MRPS21, MRPS22, MRPS23, MRPS24, MRPS25, MRPS27, MRPS28, MRPS30, MRPS31, MRPS33, MRPS34, MRPS35, MRPS5, MRPS6, MRPS7, MRRF, MRTFA,
MRTFB, MRTO4, MS4A15, MSANTD2, MSANTD3, MSH2, MSH3, MSH5, MSH6, MSI2, MSL1, MSL2, MSL3, MSLN, MSLNL, MSMP, MSN, MSRA, MSRB1, MSRB3, MST1, MSTN, MSTO1, MSX1, MT1X,
MT2A, MT3, MTA1, MTA2, MTA3, MTAP, MTARC1, MTARC2, MTBP, MTCH1, MTCH2, MTCL1, MTCL2, MTCP1, MTDH, MTERF1, MTERF2, MTERF3, MTERF4, MTF1, MTF2, MTFR1, MTFR1L, MTFR2, MTG1,
MTG2, MTHFD1, MTHFD1L, MTHFD2, MTHFD2L, MTHFR, MTHFS, MTHFSD, MTIF2, MTIF3, MTLN, MTM1, MTMR1, MTMR10, MTMR12, MTMR14, MTMR2, MTMR3, MTMR4, MTMR7, MTMR9, MTNAP1, MTNR1A, MTO1, MTOR,
MTPAP, MTPN, MTR, MTRES1, MTREX, MTRF1, MTRF1L, MTRFR, MTRR, MTSS1, MTSS2, MTTP, MTURN, MTUS1, MTUS2, MTX1, MTX2, MTX3, MUC1, MUC12, MUC13, MUC5AC, MUC5B, MUL1, MUS81,
MUTYH, MVB12A, MVB12B, MVD, MVK, MX1, MX2, MXD1, MXD4, MXI1, MXRA5, MXRA7, MXRA8, MYADM, MYB, MYBBP1A, MYBL1, MYBL2, MYBPC2, MYC, MYCBP, MYCBP2, MYCBPAP, MYCN, MYD88,
MYEF2, MYEOV, MYG1, MYH10, MYH9, MYL11, MYL12A, MYL12B, MYL2, MYL5, MYL6, MYL6B, MYL9, MYLIP, MYLK, MYLK3, MYMK, MYNN, MYO10, MYO15A, MYO15B, MYO18A, MYO18B, MYO19, MYO1A,
MYO1B, MYO1C, MYO1D, MYO1E, MYO1F, MYO1G, MYO5A, MYO5B, MYO5C, MYO6, MYO7A, MYO9A, MYO9B, MYOCD, MYOF, MYOM1, MYOM2, MYOM3, MYORG, MYOZ1, MYOZ3, MYPN, MYRF, MYRFL, MYRIP,
MYSM1, MYZAP, MZF1, MZT2A, MZT2B, N4BP1, N4BP2, N4BP2L1, N4BP2L2, N4BP3, NAA15, NAA16, NAA20, NAA25, NAA30, NAA35, NAA38, NAA40, NAA50, NAA60, NAA80, NAALADL2, NAB1, NAB2, NABP1,
NABP2, NACA, NACAD, NACC1, NACC2, NADK, NADK2, NADSYN1, NAE1, NAF1, NAGA, NAGK, NAGLU, NAGPA, NAGS, NAIF1, NALCN, NALF1, NAMPT, NANOS1, NANOS2, NANOS3, NANS, NAP1L1, NAP1L4,
NAPA, NAPB, NAPEPLD, NAPG, NAPRT, NARF, NARS1, NARS2, NASP, NAT10, NAT14, NAT16, NAT8, NAT9, NATD1, NAV1, NAV2, NAV3, NAXD, NBAS, NBDY, NBEAL1, NBEAL2, NBL1, NBN,
NBPF1, NBPF11, NBPF12, NBPF15, NBPF19, NBPF26, NBPF9, NBR1, NCALD, NCAM1, NCAM2, NCAPD2, NCAPD3, NCAPG, NCAPG2, NCAPH, NCAPH2, NCBP1, NCBP2, NCBP2AS2, NCBP2L, NCBP3, NCCRP1, NCDN, NCEH1,
NCF4, NCK2, NCKAP1, NCKAP5L, NCKIPSD, NCOA1, NCOA2, NCOA3, NCOA4, NCOA5, NCOA6, NCOA7, NCOR1, NCOR2, NCR3LG1, NCS1, NCSTN, NDC1, NDC80, NDE1, NDEL1, NDFIP1, NDFIP2, NDNF, NDOR1,
NDRG1, NDRG2, NDRG3, NDRG4, NDST1, NDST2, NDUFA10, NDUFA11, NDUFA12, NDUFA13, NDUFA2, NDUFA3, NDUFA5, NDUFA6, NDUFA7, NDUFA9, NDUFAB1, NDUFAF1, NDUFAF3, NDUFAF4, NDUFAF5, NDUFAF6, NDUFAF7, NDUFAF8, NDUFB1,
NDUFB10, NDUFB11, NDUFB2, NDUFB3, NDUFB4, NDUFB5, NDUFB6, NDUFB7, NDUFB8, NDUFB9, NDUFC1, NDUFC2, NDUFC2-KCTD14, NDUFS1, NDUFS2, NDUFS3, NDUFS4, NDUFS7, NDUFV1, NDUFV2, NDUFV3, NEB, NEBL, NECAB2, NECAB3,
NECAP1, NECAP2, NECTIN1, NECTIN2, NECTIN3, NEDD1, NEDD4, NEDD4L, NEDD8, NEDD8-MDP1, NEDD9, NEFL, NEFM, NEGR1, NEIL1, NEIL2, NEIL3, NEK1, NEK10, NEK11, NEK2, NEK3, NEK4, NEK5, NEK6,
NEK7, NEK8, NEK9, NELFA, NELFB, NELFCD, NELFE, NELL1, NELL2, NEMF, NEMP1, NEMP2, NENF, NEO1, NES, NET1, NETO1, NETO2, NEU1, NEU3, NEURL1, NEURL2, NEURL3, NEURL4, NEUROD2,
NEUROD4, NEUROG1, NEUROG2, NEUROG3, NEXMIF, NEXN, NF1, NF2, NFAM1, NFASC, NFAT5, NFATC1, NFATC2, NFATC3, NFATC4, NFE2, NFE2L1, NFE2L2, NFE2L3, NFIA, NFIB, NFIC, NFIL3, NFIX, NFKB1,
NFKB2, NFKBIA, NFKBIB, NFKBID, NFKBIE, NFKBIL1, NFKBIZ, NFS1, NFU1, NFX1, NFXL1, NFYA, NFYB, NFYC, NGDN, NGEF, NGF, NGFR, NGLY1, NGRN, NHEJ1, NHERF2, NHLH2, NHLRC1, NHLRC2,
NHLRC3, NHLRC4, NHP2, NHSL1, NHSL2, NHSL3, NIBAN1, NIBAN2, NIBAN3, NICN1, NICOL1, NID1, NID2, NIF3L1, NIFK, NIN, NINJ1, NINJ2, NINL, NIP7, NIPA1, NIPA2, NIPAL1, NIPAL2, NIPAL3,
NIPBL, NIPSNAP1, NIPSNAP2, NIPSNAP3B, NISCH, NIT1, NIT2, NKAIN1, NKAIN2, NKAIN4, NKAP, NKAPD1, NKD1, NKIRAS1, NKIRAS2, NKPD1, NKRF, NKTR, NKX1-1, NKX2-1, NKX2-2, NKX2-3, NKX2-6, NKX3-1, NKX3-2,
NKX6-2, NLE1, NLGN1, NLGN2, NLGN3, NLK, NLN, NLRC5, NLRP1, NLRP10, NLRP14, NLRP3, NLRX1, NMBR, NMD3, NME1, NME2, NME3, NME4, NME5, NME6, NME7, NME9, NMI, NMNAT1,
NMNAT2, NMRAL1, NMT1, NMT2, NMU, NMUR1, NNMT, NNT, NOAZFP, NOB1, NOC2L, NOC3L, NOC4L, NOCT, NOD1, NOD2, NODAL, NOG, NOL10, NOL11, NOL12, NOL3, NOL4, NOL4L, NOL6,
NOL7, NOL8, NOL9, NOLC1, NOM1, NOMO1, NOMO3, NONO, NOP10, NOP14, NOP16, NOP2, NOP53, NOP56, NOP58, NOP9, NOPCHAP1, NOS2, NOSIP, NOTCH1, NOTCH2, NOTCH2NLA, NOTCH4, NOTUM, NOVA2,
NOX5, NOXA1, NOXO1, NPAS1, NPAS2, NPAS3, NPAS4, NPAT, NPB, NPC1, NPDC1, NPEPL1, NPEPPS, NPFFR2, NPHP1, NPHP3, NPHP4, NPHS1, NPIPB2, NPIPB8, NPL, NPLOC4, NPM1, NPM3, NPPB,
NPPC, NPR1, NPR3, NPRL3, NPTN, NPTX1, NPTX2, NPTXR, NPW, NPY, NPY1R, NQO1, NQO2, NR0B2, NR1D1, NR1D2, NR1H2, NR1H3, NR1I3, NR2C1, NR2C2, NR2E1, NR2E3, NR2F1, NR2F2,
NR2F6, NR3C1, NR3C2, NR4A1, NR4A2, NR4A3, NR5A2, NR6A1, NRARP, NRAS, NRBP1, NRBP2, NRCAM, NRDC, NRDE2, NREP, NRF1, NRG1, NRG2, NRG4, NRGN, NRIP1, NRIP3, NRL, NRM,
NRN1, NRN1L, NRP1, NRP2, NRSN2, NRXN1, NRXN2, NRXN3, NSA2, NSD1, NSD2, NSD3, NSDHL, NSF, NSFL1C, NSG1, NSG2, NSL1, NSMAF, NSMCE1, NSMCE2, NSMCE3, NSMCE4A, NSMF, NSRP1,
NSUN2, NSUN3, NSUN4, NSUN5, NSUN6, NSUN7, NT5C, NT5C2, NT5DC2, NT5DC3, NT5DC4, NT5E, NT5M, NTAN1, NTF3, NTF4, NTHL1, NTM, NTMT1, NTN1, NTN3, NTN4, NTNG1, NTNG2, NTPCR,
NTRK1, NTRK2, NTRK3, NTS, NTSR1, NUAK1, NUB1, NUBP2, NUBPL, NUCB2, NUCKS1, NUCLEOLIN, NUDC, NUDCD1, NUDCD3, NUDT1, NUDT10, NUDT11, NUDT13, NUDT14, NUDT15, NUDT17, NUDT18, NUDT19, NUDT2,
NUDT22, NUDT3, NUDT4, NUDT4B, NUDT5, NUDT6, NUDT7, NUDT8, NUDT9, NUF2, NUFIP1, NUFIP2, NUMA1, NUMB, NUMBL, NUP107, NUP133, NUP153, NUP155, NUP160, NUP188, NUP205, NUP210, NUP210L, NUP214,
NUP35, NUP37, NUP42, NUP43, NUP50, NUP54, NUP58, NUP85, NUP93, NUP98, NUS1, NUSAP1, NUTF2, NUTM1, NVL, NWD1, NXF1, NXN, NXNL2, NXPE2, NXPE3, NXPH1, NXPH3, NXPH4, NXT1,
NXT2, NYAP1, NYNRIN, OAF, OARD1, OAS1, OAS2, OAS3, OASL, OAT, OAZ1, OAZ2, OAZ3, OBI1, OBSCN-AS1, OBSL1, OCC1, OCEL1, OCIAD1, OCIAD2, OCRL, ODAD1, ODAD3, ODAD4, ODAPH,
ODC1, ODF1, ODF2, ODR4, OGA, OGDH, OGDHL, OGFOD1, OGFOD2, OGFOD3, OGFR, OGFRL1, OGG1, OGT, OLA1, OLAH, OLFM1, OLFM2, OLFM3, OLFML1, OLFML2A, OLFML3, OLIG1, OLIG2, OLIG3,
OLR1, OMA1, OMD, OMG, ONECUT1, ONECUT2, OPA1, OPA3, OPLAH, OPN3, OPN5, OPRL1, OPTN, OR13C2, OR1F1, OR2F2, OR4D10, OR4D6, OR4X2, OR51B5, OR51E1, OR51E2, OR7A5, ORAI1, ORAI2,
ORAI3, ORC1, ORC2, ORC5, ORC6, ORMDL1, ORMDL2, ORMDL3, OS9, OSBP2, OSBPL10, OSBPL11, OSBPL1A, OSBPL3, OSBPL5, OSBPL6, OSBPL7, OSBPL8, OSBPL9, OSCP1, OSER1, OSGEP, OSGIN1, OSGIN2, OSMR,
OSR1, OSR2, OST4, OSTC, OSTM1, OTOGL, OTOP2, OTUB1, OTUB2, OTUD1, OTUD3, OTUD4, OTUD5, OTUD6B, OTUD7A, OTUD7B, OTULIN, OTULINL, OVCA2, OVOL2, OXA1L, OXCT1, OXLD1, OXNAD1, OXR1,
OXSM, OXSR1, OXTR, P2RX2, P2RX4, P2RX5, P2RX6, P2RY6, P3H2, P3H3, P3H4, P4HA1, P4HA2, P4HA3, P4HB, P4HTM, PAAT, PABIR1, PABIR3, PABPC1, PABPC1L, PABPC4, PABPC4L, PABPN1, PABPN1L,
PACRG, PACRGL, PACS1, PACS2, PACSIN1, PACSIN2, PACSIN3, PADI1, PADI2, PADI4, PAFAH1B1, PAFAH1B2, PAFAH1B3, PAFAH2, PAG1, PAH, PAICS, PAIP1, PAIP2, PAIP2B, PAK1, PAK1IP1, PAK2, PAK6, PALB2,
PALD1, PALLD, PALM, PALM2AKAP2, PALM3, PALMD, PALS1, PALS2, PAM, PAM16, PAMR1, PAN2, PANK1, PANK2, PANK4, PANO1, PANX1, PANX2, PAOX, PAPLN, PAPOLA, PAPSS1, PAPSS2, PAQR3, PAQR4,
PAQR6, PAQR8, PAQR9, PARD3, PARD3B, PARD6A, PARD6B, PARG, PARK7, PARL, PARM1, PARN, PARP1, PARP10, PARP11, PARP12, PARP14, PARP15, PARP16, PARP2, PARP3, PARP4, PARP6, PARP8, PARPBP,
PARVA, PARVG, PATJ, PATL1, PATL2, PATZ1, PAWR, PAX1, PAX2, PAX3, PAX5, PAX6, PAX7, PAX9, PAXBP1, PAXIP1, PAXX, PBDC1, PBK, PBLD, PBRM1, PBX1, PBX2, PBX3, PBX4,
PC, PCBD1, PCBD2, PCBP1, PCBP2, PCBP3, PCBP4, PCCA, PCCB, PCDH1, PCDH18, PCDH19, PCDH7, PCDH8, PCDH9, PCDHA13, PCDHA4, PCDHAC1, PCDHAC2, PCDHB14, PCDHB2, PCDHGA10, PCDHGB3, PCDHGB7, PCDHGC3,
PCED1A, PCF11, PCGF1, PCGF2, PCGF3, PCGF5, PCID2, PCIF1, PCK2, PCLAF, PCM1, PCMT1, PCMTD1, PCMTD2, PCNA, PCNP, PCNT, PCNX1, PCNX2, PCNX3, PCNX4, PCOLCE, PCOLCE2, PCP4, PCSK1,
PCSK1N, PCSK2, PCSK4, PCSK5, PCSK6, PCSK7, PCTP, PCYOX1, PCYT1A, PCYT2, PDAP1, PDCD1, PDCD11, PDCD1LG2, PDCD2, PDCD4, PDCD6, PDCD6IP, PDCD7, PDCL, PDCL3, PDE10A, PDE11A, PDE12, PDE1A,
PDE2A, PDE3B, PDE4A, PDE4B, PDE4C, PDE4D, PDE4DIP, PDE5A, PDE6D, PDE7A, PDE7B, PDE8A, PDE8B, PDE9A, PDF, PDGFA, PDGFB, PDGFC, PDGFRA, PDGFRB, PDHA1, PDHA2, PDHB, PDHX, PDIA3,
PDIA5, PDIA6, PDIK1L, PDK1, PDK2, PDK3, PDK4, PDLIM1, PDLIM2, PDLIM3, PDLIM4, PDLIM5, PDLIM7, PDP1, PDP2, PDPK1, PDPN, PDPR, PDRG1, PDS5A, PDS5B, PDSS1, PDSS2, PDX1, PDXDC1,
PDXK, PDXP, PDZD11, PDZD2, PDZD4, PDZD7, PDZD8, PDZD9, PDZK1, PDZK1IP1, PDZRN3, PEA15, PEAK1, PEAK3, PEBP4, PECR, PEDS1, PEDS1-UBE2V1, PEF1, PEG10, PELI1, PELI2, PELI3, PELP1, PEMT,
PEPD, PER1, PER2, PER3, PERM1, PERP, PES1, PET100, PET117, PEX1, PEX10, PEX11A, PEX11B, PEX11G, PEX12, PEX13, PEX14, PEX16, PEX19, PEX2, PEX26, PEX3, PEX39, PEX5, PEX6,
PFAS, PFDN1, PFDN2, PFDN4, PFDN5, PFDN6, PFKFB2, PFKFB3, PFKFB4, PFKL, PFKM, PFKP, PFN1, PFN2, PFN3, PGAM1, PGAM5, PGAP1, PGAP2, PGAP3, PGAP4, PGAP6, PGBD1, PGBD2, PGBD3,
PGBD4, PGBD5, PGCKA1, PGF, PGGHG, PGGT1B, PGK1, PGM1, PGM2, PGM2L1, PGM5, PGP, PGPEP1, PGRMC1, PGRMC2, PGS1, PHACTR1, PHACTR2, PHACTR3, PHACTR4, PHAF1, PHAX, PHB2, PHC1, PHC2,
PHETA1, PHEX, PHF1, PHF10, PHF11, PHF12, PHF13, PHF19, PHF20, PHF20L1, PHF21A, PHF21B, PHF23, PHF5A, PHF6, PHF7, PHF8, PHGDH, PHIP, PHKA2, PHKB, PHKG1, PHKG2, PHLDA1, PHLDA2,
PHLDA3, PHLDB1, PHLDB2, PHLPP1, PHLPP2, PHOSPHO1, PHOSPHO2, PHOX2B, PHPT1, PHRF1, PHTF1, PHYH, PHYHD1, PHYHIP, PHYKPL, PI3, PI4K2B, PI4KA, PI4KB, PIANP, PIAS2, PIAS3, PIAS4, PIBF1, PICALM,
PICK1, PIDD1, PIERCE1, PIERCE2, PIEZO1, PIEZO2, PIF1, PIGB, PIGBOS1, PIGC, PIGG, PIGH, PIGK, PIGL, PIGM, PIGO, PIGP, PIGQ, PIGS, PIGT, PIGU, PIGV, PIGW, PIGZ, PIH1D1,
PIH1D2, PIK3AP1, PIK3C2A, PIK3C2B, PIK3C3, PIK3CA, PIK3CB, PIK3CD, PIK3IP1, PIK3R1, PIK3R2, PIK3R3, PIK3R4, PIK3R5, PIKFYVE, PILRA, PIM1, PIM2, PIM3, PIN1, PINK1, PINX1, PIP4K2A, PIP4K2B, PIP4K2C,
PIP4P2, PIP5K1A, PIP5K1B, PIP5K1C, PIP5KL1, PIPOX, PIR, PISD, PITPNB, PITPNC1, PITPNM1, PITPNM2, PITPNM3, PITRM1, PITX1, PITX2, PITX3, PIWIL1, PIWIL2, PIWIL4, PJA1, PJA2, PJVK, PKD1, PKD1L1,
PKD1L2, PKD2, PKD2L2, PKDCC, PKHD1L1, PKIA, PKIB, PKIG, PKM, PKMYT1, PKN1, PKN2, PKN3, PKNOX1, PKNOX2, PKP2, PKP3, PKP4, PLA2G15, PLA2G4C, PLA2G4D, PLA2G6, PLA2R1, PLAA, PLAAT1,
PLAAT3, PLAC8, PLAC9, PLAG1, PLAGL1, PLAGL2, PLAT, PLAU, PLAUR, PLB1, PLBD2, PLCB1, PLCB2, PLCB3, PLCB4, PLCD1, PLCD3, PLCD4, PLCE1, PLCG1, PLCG2, PLCH1, PLCH2, PLCL1, PLCL2,
PLCXD1, PLCXD2, PLCZ1, PLD1, PLD2, PLD3, PLD6, PLEC, PLEK2, PLEKHA1, PLEKHA2, PLEKHA3, PLEKHA4, PLEKHA5, PLEKHA6, PLEKHA7, PLEKHA8, PLEKHB1, PLEKHB2, PLEKHF1, PLEKHF2, PLEKHG1, PLEKHG2, PLEKHG3, PLEKHG4,
PLEKHG4B, PLEKHG5, PLEKHG6, PLEKHG7, PLEKHH1, PLEKHH2, PLEKHH3, PLEKHJ1, PLEKHM1, PLEKHM2, PLEKHM3, PLEKHN1, PLEKHO1, PLEKHO2, PLG, PLGRKT, PLIN1, PLIN2, PLIN3, PLK1, PLK2, PLK3, PLK4, PLLP, PLOD1,
PLOD2, PLOD3, PLP1, PLP2, PLPBP, PLPP1, PLPP2, PLPP3, PLPP4, PLPP5, PLPP6, PLPPR2, PLPPR3, PLRG1, PLS1, PLS3, PLSCR1, PLSCR3, PLSCR4, PLTP, PLXDC1, PLXDC2, PLXNA2, PLXNA3, PLXNA4,
PLXNB1, PLXNB2, PLXNB3, PLXNC1, PLXND1, PM20D2, PMAIP1, PMCH, PMEL, PMEPA1, PMFBP1, PML, PMM2, PMP22, PMPCA, PMPCB, PMS1, PMS2, PNCK, PNISR, PNKD, PNKP, PNLIP, PNMA1, PNMA2,
PNMA8A, PNMT, PNN, PNO1, PNP, PNPLA1, PNPLA2, PNPLA3, PNPLA4, PNPLA6, PNPLA7, PNPLA8, PNPO, PNPT1, PNRC1, PNRC2, POC1A, POC1B, POC5, PODNL1, PODXL, PODXL2, POFUT1, POFUT2, POFUT3,
POFUT4, POGK, POGLUT1, POGLUT3, POGZ, POLA1, POLA2, POLB, POLD1, POLD2, POLD3, POLD4, POLDIP2, POLDIP3, POLE, POLE2, POLE3, POLE4, POLG, POLG2, POLH, POLI, POLK, POLM, POLN,
POLQ, POLR1A, POLR1B, POLR1C, POLR1D, POLR1E, POLR1F, POLR1G, POLR1H, POLR2A, POLR2B, POLR2C, POLR2D, POLR2E, POLR2G, POLR2H, POLR2J, POLR2J2, POLR2J3, POLR2K, POLR2L, POLR2M, POLR3A, POLR3B, POLR3C,
POLR3D, POLR3E, POLR3F, POLR3G, POLR3GL, POLR3K, POM121, POM121C, POM121L2, POMGNT1, POMGNT2, POMK, POMP, POMT1, POMT2, POMZP3, PON1, PON2, POP1, POP4, POP5, POP7, POPDC1, POPDC3, POR,
POT1, POU2F1, POU2F2, POU2F3, POU3F1, POU3F3, POU4F1, POU4F2, POU6F1, PPA1, PPA2, PPAN, PPARA, PPARD, PPARG, PPARGC1A, PPARGC1B, PPAT, PPCDC, PPDPF, PPEF1, PPFIA1, PPFIA3, PPFIA4, PPFIBP1,
PPFIBP2, PPHLN1, PPIA, PPIB, PPIC, PPID, PPIE, PPIF, PPIG, PPIH, PPIL1, PPIL2, PPIL3, PPIL4, PPIP5K2, PPL, PPM1A, PPM1B, PPM1E, PPM1F, PPM1G, PPM1H, PPM1J, PPM1K, PPM1L,
PPM1M, PPM1N, PPME1, PPOX, PPP1CA, PPP1CB, PPP1CC, PPP1R10, PPP1R11, PPP1R12A, PPP1R12B, PPP1R12C, PPP1R13B, PPP1R13L, PPP1R14A, PPP1R14B, PPP1R14C, PPP1R15A, PPP1R15B, PPP1R16A, PPP1R16B, PPP1R18, PPP1R1A, PPP1R1B, PPP1R21,
PPP1R26, PPP1R35, PPP1R37, PPP1R3B, PPP1R3C, PPP1R3D, PPP1R3E, PPP1R3G, PPP1R42, PPP1R8, PPP1R9A, PPP1R9B, PPP2CA, PPP2CB, PPP2R1A, PPP2R1B, PPP2R2A, PPP2R2B, PPP2R2C, PPP2R2D, PPP2R3A, PPP2R3B, PPP2R3C, PPP2R5A, PPP2R5B,
PPP2R5C, PPP2R5D, PPP3CA, PPP3CB, PPP3CC, PPP3R1, PPP4C, PPP4R1, PPP4R2, PPP4R3A, PPP4R3B, PPP4R4, PPP5D1P, PPP6C, PPP6R1, PPP6R2, PPP6R3, PPRC1, PPT1, PPT2, PPWD1, PRAF2, PRAME, PRC1, PRCC,
PRCD, PRCP, PRDM1, PRDM10, PRDM11, PRDM12, PRDM13, PRDM15, PRDM16, PRDM2, PRDM4, PRDM6, PRDM7, PRDM8, PRDX1, PRDX2, PRDX4, PRDX5, PRDX6, PRELID1, PRELID2, PRELID3A, PRELID3B, PREP, PREX1,
PRF1, PRICKLE1, PRICKLE2, PRICKLE3, PRICKLE4, PRIM1, PRIM2, PRIMA1, PRIMPOL, PRKAA1, PRKAA2, PRKAB1, PRKAB2, PRKACA, PRKACB, PRKAG1, PRKAG2, PRKAG3, PRKAR1A, PRKAR1B, PRKAR2A, PRKAR2B, PRKCA, PRKCD, PRKCE,
PRKCG, PRKCH, PRKCI, PRKCQ, PRKCSH, PRKCZ, PRKD1, PRKD2, PRKD3, PRKDC, PRKG1, PRKN, PRKRA, PRKRIP1, PRKX, PRLR, PRMT1, PRMT2, PRMT2IP, PRMT3, PRMT5, PRMT8, PRMT9, PRND, PRNP,
PROB1, PROCA1, PROK2, PROKR1, PROKR2, PRORP, PROS1, PROSER1, PROSER2, PROSER3, PROX1, PRP4K, PRPF18, PRPF19, PRPF31, PRPF38A, PRPF4, PRPF40A, PRPF40B, PRPF6, PRPF8, PRPH, PRPS1, PRPS2, PRPSAP1,
PRPSAP2, PRR11, PRR12, PRR13, PRR14, PRR14L, PRR15, PRR16, PRR3, PRR35, PRR5, PRR5L, PRR7, PRRC1, PRRC2A, PRRC2B, PRRC2C, PRRG1, PRRG2, PRRG3, PRRG4, PRRT1, PRRT2, PRRT3, PRRT4,
PRRX1, PRRX2, PRSS12, PRSS16, PRSS23, PRSS27, PRSS36, PRSS48, PRSS51, PRSS56, PRTFDC1, PRTG, PRTN3, PRUNE1, PRUNE2, PRXL2A, PRXL2B, PRXL2C, PSAP, PSAPL1, PSAT1, PSCA, PSD, PSD2, PSD3,
PSEN1, PSEN2, PSENEN, PSG6, PSIP1, PSKH1, PSMA1, PSMA2, PSMA3, PSMA4, PSMA5, PSMA6, PSMA7, PSMB1, PSMB10, PSMB3, PSMB4, PSMB5, PSMB6, PSMB7, PSMB9, PSMC1, PSMC2, PSMC3, PSMC3IP,
PSMC4, PSMC5, PSMC6, PSMD1, PSMD10, PSMD11, PSMD12, PSMD13, PSMD14, PSMD2, PSMD3, PSMD4, PSMD5, PSMD6, PSMD7, PSMD8, PSMD9, PSME2, PSME3, PSME3IP1, PSME4, PSMF1, PSMG1, PSMG2, PSMG3,
PSMG4, PSORS1C1, PSPC1, PSPH, PSRC1, PSTK, PSTPIP1, PSTPIP2, PTAR1, PTBP1, PTBP2, PTBP3, PTCD1, PTCH1, PTCHD1, PTDSS1, PTDSS2, PTEN, PTER, PTF1A, PTGDS, PTGER1, PTGER2, PTGER3, PTGES2,
PTGES3, PTGES3L, PTGFR, PTGFRN, PTGIR, PTGR3, PTGS2, PTH2, PTHLH, PTK2, PTK2B, PTK6, PTK7, PTMA, PTMS, PTOV1, PTP4A1, PTP4A2, PTP4A3, PTPA, PTPDC1, PTPMT1, PTPN1, PTPN11, PTPN12,
PTPN13, PTPN14, PTPN18, PTPN2, PTPN21, PTPN22, PTPN23, PTPN4, PTPN5, PTPN9, PTPRA, PTPRB, PTPRD, PTPRE, PTPRF, PTPRG, PTPRH, PTPRJ, PTPRK, PTPRM, PTPRN, PTPRN2, PTPRO, PTPRR, PTPRS,
PTPRU, PTRH2, PTRHD1, PTS, PTTG1, PTTG1IP, PTX3, PUDP, PUF60, PUM1, PUM2, PUM3, PURA, PURB, PURG, PUS1, PUS10, PUS3, PUS7L, PUSL1, PVALB, PVALEF, PWP1, PWWP2B, PWWP3A,
PXDC1, PXDN, PXK, PXMP2, PXMP4, PXN, PXT1, PXYLP1, PYCARD, PYCR1, PYCR2, PYCR3, PYGB, PYGL, PYGO2, PYM1, PYROXD1, PYROXD2, PYURF, PYY, QARS1, QDPR, QKI, QPCT, QPRT,
QRICH1, QRSL1, QSER1, QSOX1, QSOX2, QTGAL, QTMAN, QTRT1, QTRT2, R3HCC1, R3HCC1L, R3HDM2, R3HDM4, RAB11A, RAB11B, RAB11FIP1, RAB11FIP2, RAB11FIP3, RAB11FIP4, RAB11FIP5, RAB12, RAB13, RAB14, RAB15, RAB18,
RAB1A, RAB21, RAB22A, RAB23, RAB24, RAB26, RAB27A, RAB29, RAB2A, RAB2B, RAB30, RAB31, RAB32, RAB34, RAB35, RAB36, RAB37, RAB39A, RAB39B, RAB3D, RAB3GAP2, RAB3IL1, RAB3IP, RAB40A, RAB40C,
RAB43, RAB4A, RAB4B, RAB5A, RAB5B, RAB5C, RAB5IF, RAB6A, RAB6B, RAB6D, RAB7A, RAB7B, RAB8A, RAB8B, RAB9A, RABAC1, RABEP1, RABEP2, RABEPK, RABGAP1, RABGAP1L, RABGEF1, RABGGTA, RABGGTB, RABIF,
RABL2A, RABL2B, RABL3, RABL6, RAC1, RAC3, RACGAP1, RACK1, RAD1, RAD17, RAD18, RAD21, RAD23A, RAD23B, RAD50, RAD51AP1, RAD51B, RAD51C, RAD51D, RAD52, RAD54B, RAD54L, RAD9A, RAD9B, RADIL,
RAE1, RAET1E, RAET1G, RAET1L, RAF1, RAG1, RAI1, RAI14, RALA, RALB, RALBP1, RALGAPA1, RALGAPA2, RALGAPB, RALGDS, RALGPS1, RALY, RAMAC, RAMP1, RAN, RANBP1, RANBP10, RANBP2, RANBP3, RANBP6,
RANBP9, RANGAP1, RANGRF, RAP1A, RAP1B, RAP1GAP, RAP1GAP2, RAP1GDS1, RAP2A, RAP2B, RAP2C, RAPGEF1, RAPGEF2, RAPGEF3, RAPGEF4, RAPGEF5, RAPGEF6, RAPGEFL1, RAPH1, RARA, RARB, RARG, RARRES1, RARS1, RASA2,
RASA3, RASA4, RASA4B, RASAL2, RASD1, RASD2, RASEF, RASGEF1A, RASGEF1B, RASGEF1C, RASGRF1, RASGRP1, RASGRP2, RASGRP3, RASGRP4, RASIP1, RASL11A, RASL11B, RASSF1, RASSF2, RASSF3, RASSF4, RASSF5, RASSF7, RASSF8,
RASSF9, RAVER1, RAVER2, RB1, RB1CC1, RBAK, RBAK-RBAKDN, RBBP4, RBBP5, RBBP6, RBBP7, RBBP8, RBBP9, RBCK1, RBFA, RBFOX2, RBFOX3, RBIS, RBKS, RBL1, RBL2, RBM10, RBM12, RBM12B, RBM14,
RBM15, RBM15B, RBM17, RBM18, RBM19, RBM20, RBM22, RBM23, RBM24, RBM25, RBM26, RBM27, RBM28, RBM3, RBM34, RBM38, RBM39, RBM4, RBM42, RBM43, RBM45, RBM47, RBM48, RBM4B, RBM6,
RBM7, RBM8A, RBMS1, RBMS3, RBMX2, RBMXL1, RBP1, RBP2, RBP4, RBPJ, RBPJL, RBPMS, RBPMS2, RBSN, RBX1, RC3H1, RC3H2, RCAN1, RCAN2, RCAN3, RCBTB1, RCBTB2, RCC1, RCC1L, RCC2,
RCCD1, RCE1, RCHY1, RCL1, RCN1, RCN2, RCN3, RCOR1, RCOR2, RCOR3, RD3, RDH10, RDH11, RDH12, RDH13, RDH14, RDH5, RDM1, RDX, RECK, RECQL4, RECQL5, REEP1, REEP2, REEP3,
REEP4, REEP5, REEP6, REG1A, REG4, REL, RELA, RELB, RELCH, RELL1, RELL2, RELN, RELT, REP15, REPIN1, REPS1, REPS2, RER1, RERE, RERG, RERGL, RESF1, RESP18, REST, RETREG1,
RETREG2, RETREG3, RETSAT, REV1, REV3L, REX1BD, REXO1, REXO2, REXO4, REXO5, RFC1, RFC2, RFC3, RFC4, RFC5, RFESD, RFFL, RFK, RFLNA, RFNG, RFPL2, RFT1, RFTN1, RFTN2, RFX1,
RFX2, RFX3, RFX4, RFX5, RFX7, RFX8, RFXANK, RGCC, RGL1, RGL2, RGMA, RGMB, RGN, RGPD2, RGPD8, RGR, RGS10, RGS12, RGS14, RGS16, RGS17, RGS19, RGS2, RGS20, RGS22,
RGS3, RGS4, RGS5, RGS6, RGS7, RGS9, RHBDD1, RHBDD2, RHBDD3, RHBDF1, RHBDF2, RHBDL1, RHBDL2, RHBDL3, RHBG, RHCE, RHCG, RHEB, RHEBL1, RHNO1, RHOB, RHOBTB1, RHOBTB2, RHOBTB3, RHOC,
RHOF, RHOG, RHOJ, RHOQ, RHOT1, RHOT2, RIBC1, RIBC2, RIC1, RIC8A, RICTOR, RIDA, RIF1, RIGI, RIIAD1, RILP, RILPL1, RILPL2, RIMKLA, RIMKLB, RIMOC1, RIMS1, RIMS2, RIMS3, RIMS4,
RIN1, RIN2, RIN3, RING1, RINL, RINT1, RIOK1, RIOK2, RIOK3, RIOX1, RIOX2, RIPK1, RIPK2, RIPK4, RIPOR1, RIT1, RITA1, RLF, RLIG1, RLIM, RMC1, RMDN1, RMDN2, RMDN3, RMI1,
RMI2, RMND1, RMND5A, RMND5B, RMP64, RNASE11, RNASE4, RNASE7, RNASEH1, RNASEH2A, RNASEH2B, RNASEH2C, RNASEK-C17orf49, RNASET2, RND1, RND2, RND3, RNF10, RNF103, RNF11, RNF111, RNF112, RNF113A, RNF114, RNF115,
RNF121, RNF123, RNF125, RNF126, RNF13, RNF130, RNF135, RNF138, RNF139, RNF14, RNF141, RNF144A, RNF144B, RNF145, RNF149, RNF150, RNF152, RNF157, RNF166, RNF168, RNF17, RNF170, RNF175, RNF180, RNF181,
RNF182, RNF185, RNF187, RNF19A, RNF19B, RNF2, RNF20, RNF207, RNF208, RNF212, RNF212B, RNF213, RNF214, RNF215, RNF216, RNF217, RNF220, RNF224, RNF225, RNF227, RNF24, RNF25, RNF26, RNF31, RNF32,
RNF38, RNF39, RNF4, RNF40, RNF41, RNF44, RNF6, RNF7, RNFT1, RNFT2, RNGTT, RNH1, RNMT, RNPC3, RNPEP, RNPEPL1, RNPS1, RO60, ROBO1, ROBO2, ROBO3, ROBO4, ROCK1, ROCK2, ROGDI,
ROM1, ROMO1, ROR1, ROR2, RORA, RORB, RORC, RP1, RP1L1, RP9, RPA1, RPA3, RPAP1, RPAP2, RPAP3, RPE, RPEL1, RPF1, RPF2, RPGR, RPGRIP1L, RPH3A, RPH3AL, RPIA, RPL10,
RPL10A, RPL11, RPL12, RPL13, RPL13A, RPL14, RPL15, RPL17, RPL17-C18orf32, RPL18, RPL18A, RPL19, RPL21, RPL22, RPL22L1, RPL23, RPL23A, RPL24, RPL26, RPL26L1, RPL27, RPL27A, RPL28, RPL29, RPL3,
RPL30, RPL31, RPL32, RPL34, RPL35A, RPL36, RPL36A, RPL36A-HNRNPH2, RPL36AL, RPL37, RPL37A, RPL38, RPL39, RPL39L, RPL4, RPL41, RPL5, RPL6, RPL7, RPL7A, RPL7L1, RPL8, RPL9, RPLP0, RPLP1,
RPLP2, RPN1, RPN2, RPP14, RPP21, RPP25L, RPP30, RPP38, RPP40, RPRD1A, RPRD1B, RPRD2, RPRM, RPRML, RPS10, RPS10-NUDT3, RPS11, RPS12, RPS13, RPS14, RPS15, RPS15A, RPS16, RPS17, RPS18,
RPS19, RPS19BP1, RPS2, RPS20, RPS21, RPS23, RPS24, RPS25, RPS26, RPS27, RPS27A, RPS27L, RPS28, RPS29, RPS3, RPS3A, RPS4X, RPS5, RPS6KA1, RPS6KA2, RPS6KA4, RPS6KA5, RPS6KA6, RPS6KB1, RPS6KB2,
RPS6KC1, RPS7, RPS8, RPS9, RPSA, RPTN, RPTOR, RPUSD1, RPUSD4, RRAGA, RRAGB, RRAGC, RRAS, RRAS2, RRBP1, RREB1, RRM1, RRM2, RRM2B, RRN3, RRP1, RRP12, RRP15, RRP1B, RRP36,
RRP7A, RRP8, RRP9, RRS1, RSAD1, RSBN1, RSBN1L, RSF1, RSL24D1, RSPH1, RSPH14, RSPH3, RSPO1, RSPO2, RSPO3, RSPRY1, RSRC1, RSRC2, RSRP1, RSU1, RTBDN, RTCB, RTEL1, RTEL1-TNFRSF6B, RTF1,
RTF2, RTKN, RTKN2, RTL10, RTL3, RTL5, RTL6, RTL8A, RTL8C, RTL9, RTN1, RTN2, RTN3, RTN4, RTN4IP1, RTN4R, RTN4RL1, RTN4RL2, RTP3, RTRAF, RTTN, RUBCN, RUBCNL, RUFY1, RUFY2,
RUFY3, RUFY4, RUMY1, RUNDC1, RUNDC3A, RUNDC3B, RUNX1, RUNX1T1, RUNX2, RUNX3, RUSC1, RUSC2, RUSF1, RUVBL1, RUVBL2, RWDD1, RWDD2B, RWDD3, RWDD4, RXFP1, RXFP3, RXFP4, RXRA, RXRB, RXYLT1,
RYBP, RYK, RYR2, RYR3, S100A1, S100A10, S100A11, S100A12, S100A13, S100A14, S100A16, S100A2, S100A3, S100A4, S100A5, S100A6, S100PBP, S1PR1, S1PR2, S1PR4, SAA1, SAAL1, SAC3D1, SACK1D, SACK1F,
SACK1G, SACK1H, SACM1L, SACS, SAE1, SAFB, SAFB2, SAG, SALL1, SALL2, SALL3, SALL4, SAMD10, SAMD11, SAMD12, SAMD13, SAMD14, SAMD3, SAMD4A, SAMD4B, SAMD5, SAMD7, SAMD9, SAMM50, SANBR,
SAP130, SAP18, SAP30, SAP30BP, SAP30L, SAPCD1, SAPCD2, SAR1B, SARAF, SARS2, SART1, SART3, SASH1, SASS6, SAT1, SAT2, SATB1, SATB2, SAV1, SAXO1, SAXO2, SAXO4, SAXO5, SAXO6, SAYSD1,
SBDS, SBF1, SBF2, SBK2, SBNO1, SBNO2, SBSN, SC5D, SCAF1, SCAF11, SCAF8, SCAI, SCAMP1, SCAMP2, SCAMP3, SCAMP4, SCAMP5, SCAND1, SCAND3, SCAP, SCAPER, SCARA3, SCARA5, SCARB1, SCARB2,
SCARF1, SCARF2, SCD, SCD5, SCEL, SCFD1, SCFD2, SCG2, SCG3, SCG5, SCGB1D2, SCGN, SCHIP1, SCLT1, SCLY, SCMH1, SCML2, SCN1B, SCN2A, SCN3A, SCN3B, SCN4B, SCN5A, SCN7A, SCN8A,
SCNM1, SCNN1A, SCNN1D, SCNN1G, SCO1, SCO2, SCOC, SCP2, SCPEP1, SCRIB, SCRN1, SCRN2, SCRT1, SCT, SCUBE1, SCUBE2, SCUBE3, SCX, SCYL1, SCYL3, SDAD1, SDC1, SDC2, SDC3, SDC4,
SDCBP, SDCBP2, SDCCAG8, SDE2, SDF2L1, SDF4, SDHA, SDHAF1, SDHAF2, SDHAF3, SDHAF4, SDHB, SDHC, SDHD, SDK1, SDK2, SDR39U1, SDSL, SEC11A, SEC11C, SEC13, SEC14L1, SEC14L2, SEC14L5, SEC14L6,
SEC16A, SEC16B, SEC22A, SEC22B, SEC22C, SEC23A, SEC23B, SEC23IP, SEC24A, SEC24B, SEC24C, SEC24D, SEC31A, SEC31B, SEC61A1, SEC61A2, SEC61B, SEC61G, SEC62, SEC63, SECISBP2, SECISBP2L, SECTM1, SEH1L, SEL1L3,
SELENOF, SELENOH, SELENOI, SELENOK, SELENOM, SELENON, SELENOO, SELENOP, SELENOS, SELENOW, SEM1, SEMA3A, SEMA3B, SEMA3C, SEMA3D, SEMA3F, SEMA4B, SEMA4C, SEMA4D, SEMA4F, SEMA4G, SEMA5A, SEMA5B, SEMA6A, SEMA6B,
SEMA6C, SEMA6D, SEMA7A, SENP1, SENP3, SENP5, SENP6, SENP8, SEPHS1, SEPSECS, SEPTIN1, SEPTIN10, SEPTIN11, SEPTIN2, SEPTIN3, SEPTIN4, SEPTIN5, SEPTIN6, SEPTIN7, SEPTIN9, SERAC1, SERBP1, SERF2, SERHL2, SERINC1,
SERINC2, SERINC3, SERINC4, SERINC5, SERP1, SERPINB1, SERPINB10, SERPINB11, SERPINB2, SERPINB5, SERPINB6, SERPINB7, SERPINB8, SERPINE1, SERPINE2, SERPINF1, SERPINH1, SERTAD1, SERTAD2, SERTAD3, SERTAD4, SESN1, SESN2, SESTD1, SET,
SETBP1, SETD1A, SETD1B, SETD2, SETD3, SETD4, SETD5, SETD7, SETD9, SETDB1, SETMAR, SETX, SEZ6, SEZ6L, SEZ6L2, SF1, SF3A1, SF3A2, SF3A3, SF3B1, SF3B2, SF3B3, SF3B4, SF3B5, SF3B6,
SFI1, SFMBT1, SFMBT2, SFN, SFPQ, SFR1, SFRP5, SFSWAP, SFT2D1, SFT2D2, SFT2D3, SFTA3, SFTPA2, SFTPB, SFTPD, SFXN1, SFXN2, SFXN3, SFXN4, SFXN5, SGCA, SGCD, SGCE, SGF29, SGIP1,
SGK1, SGK2, SGK3, SGMS1, SGMS2, SGO1, SGO2, SGPL1, SGPP1, SGPP2, SGSH, SGSM1, SGSM2, SGSM3, SGTB, SH2B1, SH2B2, SH2B3, SH2D2A, SH2D4A, SH2D4B, SH2D5, SH2D6, SH2D7, SH3BGR,
SH3BGRL, SH3BGRL3, SH3BP1, SH3BP2, SH3BP4, SH3BP5, SH3BP5L, SH3D19, SH3GL1, SH3GL2, SH3GL3, SH3GLB1, SH3GLB2, SH3KBP1, SH3PXD2A, SH3PXD2B, SH3RF1, SH3RF2, SH3RF3, SH3TC1, SH3TC2, SH3YL1, SHANK1, SHANK2, SHARPIN,
SHB, SHBG, SHC1, SHC2, SHC4, SHCBP1, SHF, SHFL, SHH, SHISA2, SHISA3, SHISA4, SHISA5, SHISA8, SHISAL2B, SHKBP1, SHLD2, SHLD3, SHMT1, SHMT2, SHOC1, SHOC2, SHOX2, SHPRH, SHQ1,
SHROOM1, SHROOM2, SHROOM3, SHROOM4, SHTN1, SIAE, SIAH1, SIAH2, SIDT2, SIGIRR, SIGLEC1, SIGLEC15, SIGMAR1, SIK2, SIK3, SIKE1, SIL1, SIM1, SIM2, SIMC1, SIN3A, SIN3B, SINHCAF, SIPA1, SIPA1L1,
SIPA1L3, SIRAL1, SIRAL2, SIRPA, SIRPG, SIRT1, SIRT2, SIRT4, SIRT5, SIRT6, SIRT7, SIVA1, SIX1, SIX2, SIX4, SIX5, SKA1, SKA2, SKA3, SKAP1, SKAP2, SKI, SKIC2, SKIC3, SKIC8
